Organism: Homo sapiens
Source: Harmonizome dataset GWASdb SNP-Disease Associations
Set type: disease
Association: gene-disease associations by manual GWAS curation
Measurement: genetic association by data aggregation from genome-wide association and other genetic association studies

Genes (304):
CASR, TF, PCSK7, SIK3, CSTA, PAFAH1B2, SIDT2, SELENBP1, PPCDC, ZPR1, RAB6B, TAGLN, TMPRSS6, HFE, SRPRB, APOA5, BUD13, RGS14, APOA4, MIX23, CA1, CYP24A1, IP6K3, CP, FAM162A,
DGKD, GCKR, CARS1, SERPINF2, CD109, SLC17A1, PARP9, KPNA1, CSMD1, NELL1, FERRY3, CDV3, FAM13A, KCNQ5, WDR5B, SGCZ, TFR2, FNTB, CARMIL1, EPHA6, LINC00536, ENPP3, TYR, WDR81, ARID1B,
ABCG5, ANK2, ADRA1A, MDN1, TRAK1, TTC7B, KLHL13, TCERG1L, LUZP2, TMEM132C, KLF12, AGBL1, KIRREL1, SERPINA9, PLXDC2, MIR22HG, PARD3B, PLEKHH2, PRPSAP2, C11orf40, MAD1L1, PYGB, LRRC17, RUNX1, RFC3,
TENM4, TUBA3C, LMBRD1, GPHN, DLG2, ARSB, GHR, OPCML, TAF15, SYT6, KIAA1217, SLCO3A1, SOX5, UNC5C, SHC4, AKAP6, ITPR2, ST6GALNAC6, ACBD3, STOM, TRIM6, SERPINA5, PLXNA4, ATXN1, RBFOX1,
DOCK1, COL27A1, PHIP, LRRC3B, TTC27, NCKAP5, GRM7, RALA, ANKS1B, SLC44A3, USP13, OFCC1, CACHD1, RASSF6, SPOCK3, ZBTB20, RPH3AL, SATB2, RIMS2, COPS9, ZNF202, TMEM225, IRF6, MADCAM1, RNF152,
FAM187B, ITGA11, SLC13A5, TMEM14A, BCKDHB, KYNU, ZNF415, CPEB3, ERC2, EGFLAM, TUBGCP3, RYR2, UTP25, C13orf42, DLGAP1, ZNF676, OR6T1, PTPRM, DPYSL2, LRMDA, LINC00189, CAPN13, ADAM12, CHST9, PTPRG,
DSCAM, TGFBI, CASC15, CNTN5, STAB2, DAPK1, KDSR, FLT1, GLI3, NCK2, TMCC3, EPHX1, PAK5, LPL, ARHGAP10, COL23A1, COG5, DIRC3, MED27, PTPRB, CTIF, PDE10A, GFRA2, KCNJ11, SPTBN1,
MAST2, ABTB2, PTPN9, P3H2, GBP6, ARHGEF3, ZNF592, UHRF1, TAFA2, CHCHD6, CTTNBP2, LOC100505776, IST1, LIPC, EPB41L3, GRM1, MLLT3, TSHZ3, NCS1, F13A1, MOB3B, MYO10, SIRPB2, CDK5RAP1, SLC4A7,
KCNMA1, LRTM2, CHSY3, ATXN7L1, ALMS1, WRN, PLXNC1, SLC8A3, ESD, LOC100506474, SHISA6, CCDC162P, TREM1, KCTD17, LPAR5, FABP3, THSD7A, EDAR, SLC8A1, MMRN1, NFASC, ALPK3, COLQ, PAK6, ELMOD2,
DLGAP3, NUMB, SH3GL2, PTPRD, MRPL3, MTCL2, PRKN, SIM2, ADGB, FARP1, GCM1, TSPEAR, ALOX5AP, NALCN, CNTNAP5, CHSY1, MEGF11, CFAP54, KLHL14, OLFM1, EIF6, SUGP1, CACNA2D3, AGPAT4, TBX5,
ENPP4, KDM4B, PALLD, LYSMD2, SPMIP3, DLC1, TTL, IGF1R, CLIC5, PATJ, FMN1, GARIN3, GRIK2, ATP2B4, TTC17, ZIC5, ETV1, LRRC8A, TCF12, PRPF18, LOC401324, PTTG1, NCOR2, BBOX1, NBAS,
KLK14, C9, CPN1, SUSD1, PZP, METTL13, TGM5, RNF157, NBEA, CORO2A, RAPGEF5, PARVA, SOX13, CPNE4, TMOD2, SMCHD1, CCDC172, SELENOS, BCAS1, CAMK1D, CADPS, KIAA0319, DDX27, LTBP1, LRRTM4,
PRLR, TSHZ2, DTNB, ZNF12

Set: mineral metabolism disease
An acquired metabolic disease that is characterized by abnormal mineral metabolism. (Human Disease Ontology, DOID_0050032)
Link: http://jjwanglab.org/gwasdb/gwasdb2/gwasdb2/go_trait/DOID:0050032
